ALG11
Homo sapiens, miEAA, NPInter mature

microRNAs (3):
hsa-miR-185-3p, hsa-miR-518a-3p, hsa-miR-527
